# thioredoxin-disulfide reductase (NADPH) activity

Organism: Aspergillus nidulans FGSC A4
Source: Gene Ontology annotations
Aspect: molecular function
Evidence codes: IBA biological aspect of ancestor; IDA direct assay; IEA electronic annotation

Catalysis of the reaction: thioredoxin-dithiol + NADP+ = thioredoxin-disulfide + H+ + NADPH.

Genes annotated directly (4):
- ANIA_06963 (NAD(P)/FAD-dependent oxidoreductase): enables, IBA
- gliT (thioredoxin reductase gliT): enables, IBA
- ANIA_08218 (protein trxB): enables, IBA
- trr1 (thioredoxin-disulfide reductase trxR): enables, IDA PMID:17631497; IBA; IEA

Identifier: GO:0004791
Synonyms: NADPH:oxidized thioredoxin oxidoreductase activity; thioredoxin reductase (NADPH) activity; thioredoxin-disulfide reductase (NADP) activity
Parent terms: is a antioxidant activity; is a protein-disulfide reductase [NAD(P)H] activity
